lateral line nerve development (GO:0048892)
Danio rerio, FishEnrichr library GO Biological Process GeneRIF Predicted zscore

Set type: genes predicted for the term from their co-expression with genes already linked to it

Genes (70):
- adgrg6 (adhesion G protein-coupled receptor G6)
- atp6v0ca (ATPase H+ transporting V0 subunit ca)
- cdc14aa (cell division cycle 14Aa)
- cdh2 (cadherin 2, type 1, N-cadherin (neuronal))
- clu (clusterin)
- csf3a (colony stimulating factor 3 (granulocyte) a)
- ctsk (cathepsin K)
- cyp26b1 (cytochrome P450 family 26 subfamily B member 1)
- dclk2a (doublecortin like kinase 2a)
- ddit3 (DNA damage inducible transcript 3)
- egr2b (early growth response 2b)
- elovl4b (ELOVL fatty acid elongase 4b)
- fabp7a (fatty acid binding protein 7, brain, a)
- foxo4 (forkhead box O4)
- fus (FUS DNA/RNA binding protein)
- fzd2 (frizzled class receptor 2)
- gadd45ab (growth arrest and DNA damage inducible alpha b)
- gatd3l (glutamine amidotransferase class 1 domain containing 3, like)
- gja1b (gap junction protein alpha 1b)
- gna12a (G protein subunit alpha 12a)
- gsk3ba (glycogen synthase kinase 3 beta, genome duplicate a)
- guca1ab.1 (guanylate cyclase activator 1Ab.1)
- hes1 (hes family bHLH transcription factor 1)
- hs3st3l (heparan sulfate (glucosamine) 3-O-sulfotransferase 3-like)
- igf2b (insulin like growth factor 2b)
- il6st (interleukin 6 cytokine family signal transduce)
- inhbb (inhibin subunit beta B)
- jam3b (junctional adhesion molecule 3b)
- kitlga (kit ligand a)
- mafba (MAF bZIP transcription factor Ba)
- mdka (midkine a)
- mlc1 (modulator of VRAC current 1)
- mmp14b (matrix metallopeptidase 14b (membrane-inserted))
- ndrg1b (N-myc downstream regulated 1b)
- ndrg4 (NDRG family member 4)
- nme2a (NME/NM23 nucleoside diphosphate kinase 2a)
- nog2 (noggin 2)
- opn1lw1 (opsin 1 (cone pigments), long-wave-sensitive, 1)
- opn1lw2 (opsin 1 (cone pigments), long-wave-sensitive, 2)
- opn4.1 (opsin 4.1)
- otx2b (orthodenticle homeobox 2b)
- pax6a (paired box 6a)
- pax6b (paired box 6b)
- pdgfrb (platelet-derived growth factor receptor, beta polypeptide)
- piezo1 (piezo type mechanosensitive ion channel component 1 (Er blood group))
- pitx2 (paired-like homeodomain 2)
- pkd2 (polycystic kidney disease 2)
- qki2 (QKI, KH domain containing, RNA binding 2)
- qkia (QKI, KH domain containing, RNA binding a)
- quob (quattro b)
- rab11a (RAB11a, member RAS oncogene family)
- rbp3 (retinol binding protein 3)
- rho (rhodopsin)
- rhol (rhodopsin, like)
- s1pr1 (sphingosine-1-phosphate receptor 1)
- six3b (SIX homeobox 3b)
- slc17a7a (solute carrier family 17 member 7a)
- slc1a2b (solute carrier family 1 member 2b)
- slc4a4a (solute carrier family 4 member 4a)
- slc7a7 (solute carrier family 7 member 7)
- smad1 (SMAD family member 1)
- sox4a (SRY-box transcription factor 4a)
- sox5 (SRY-box transcription factor 5)
- tbx2b (T-box transcription factor 2b)
- tfap2a (transcription factor AP-2 alpha)
- tnfb (tumor necrosis factor b (TNF superfamily, member 2))
- tspan36 (tetraspanin 36)
- vap (vascular associated protein)
- vax1 (ventral anterior homeobox 1)
- vsx1 (visual system homeobox 1 homolog, chx10-like)
